Organism: Homo sapiens
Source: Harmonizome dataset TISSUES Experimental Tissue Protein Expression Evidence Scores
Set type: tissue
Association: protein-tissue associations by integrating evidence from experimental studies
Measurement: association by data aggregation

Genes (242):
MYH10 AKT2 SUPT6H NHERF4 GPI FLNA EXOC5 NUMA1 SACS KCNG3 TPR NRIP1 GCC1 MYH9 NFE2L1 RNF17 GCN1 POLR2I ATM IQGAP1 EIF3A HUWE1 VPS13C P2RX7 KIF20B
PRPF8 GPR161 PARP1 EPRS1 PTPRC KTN1 UBR4 CLTC ROBO1 AKAP13 RECK CLTCL1 SMCHD1 MYOD1 MYF6 MYF5 BOD1L1 DOCK11 IFNB1 UTRN CENPL SPATA17 ACTN1 CAD VCL
KLHL17 SPEN MYOG DOCK6 IGF2R DOCK10 LRPPRC COPA APOBR EHD2 EHD3 TAF1B KRT28 EFTUD2 KRT25 VARS1 DAB2IP DPEP1 IARS1 CSE1L YLPM1 NNT NCOR1 HADHA AADACL2
SART1 CCT5 CCT7 CCT3 CCT8 RNF41 KRT24 LARS1 EHD1 USP7 PNPLA8 FRY TRIP12 PBRM1 PHLDB2 RASAL2 CNOT1 SART3 ADAR VCPIP1 HCFC2 HCFC1 SND1 ARID1A SYNGAP1
SF3B2 SF3B1 TPP2 USP47 RPN1 HSPA9 YARS1 NUP205 ZNF638 BAZ1B ARAP2 MVP FNBP1 HTT DDB1 CROCC DDX42 PDIA2 GOLGA4 SLFN13 SF3B3 ARHGAP4 CLGN PIK3CD AGL
PLCXD2 MTHFD1 PPP1R15B NUCLEOLIN GOSR1 PDIA4 SRRM2 ACO2 AHCTF1 EEA1 HNRNPM FASN CKAP5 NIPBL WDR1 GLG1 DDHD2 TLL2 DNAJC13 AP2A1 NUP93 PREX1 PSMD1 MYBBP1A SYNE3
SERPINB11 TP53BP1 NUP210 NUP214 NUP155 UPF1 AP2B1 HSPD1 FRYL STIP1 KRT33B SLK XRCC6 XRCC5 KRT32 KRT31 PCNT UBA6 UBA1 PHF3 SSB MYCBP2 SPEF2 GOLGB1 DCTN1
SUPT5H FERMT3 VAV3 VAV1 CCP110 NES TKT PSMA8 EIF3CL C22orf23 CAND1 RECQL P4HB PYGB ZFYVE16 ERAP1 UGGT1 NPEPPS UGGT2 EPS15 COPB1 COPB2 XPO7 NOP56 ARHGEF2
CANX TCFL5 WNT8B SAMHD1 GNRHR U2SURP LMNB2 SYMPK LMNB1 KRT18 ARHGAP45 HSP90B1 SLTM ACLY MYO1G PRPF6 TRIM29 VCP SEC16A RNF213 AHNAK MACF1 TLN1 EEF2 DDI1
PSMD2 H2AC11 USP24 FMNL3 CNTROB ANXA6 DSP SNRNP200 RAD50 ZNF343 DHX9 C9 INPP5D MYO18A DIAPH1 TOP2B CPS1

Gene set: culture condition:antigen-presenting cell
An antigen-presenting cell is a cell that displays foreign antigen complex with major histocompatibility complex on its surface. (BRENDA Tissue and Enzyme Source Ontology, BTO_0002008)
